# positive regulation of systemic arterial blood pressure

Organism: Gallus gallus
Source: Gene Ontology annotations
Aspect: biological process
Evidence codes: IBA biological aspect of ancestor

The process that increases the force with which blood travels through the systemic arterial circulatory system.

Genes annotated directly (1):
- ACE (angiotensin I converting enzyme): involved in, IBA

Identifier: GO:0003084
Parent terms: is a positive regulation of blood pressure; part of regulation of systemic arterial blood pressure
